Organism: Homo sapiens
Source: Enrichr
Each entry lists genes read from a pathway figure of a published paper.

PMC2993603 F1: TWSG1, GDF15, TMPRSS6, STAT3, LIF, BMP6
PMC2993607 F1: CDK6, CDK4, MYC, CDK1, CDC6, BMI1
PMC2993855 F2: MLH1, MSH3, MSH6, MSH2, MLH3, PMS2
PMC2995293 F2: CRP, BDNF, CRH, WAS, TNF, IL2
PMC2995824 F1: PRR5, RHEB, TSC2, TSC1, RICTOR, DEPTOR, MTOR
PMC2996105 F7: BAD, BAX, GAB1, PTEN, GRB2, PDK1
PMC2996902 F1: COQ5, COQ3, COQ2, PDSS2, PDSS1, COQ7, COQ6
PMC2997573 F1: PELP1, SRC, EGF, SF1, EGFR
PMC2997602 F1: HDAC5, HDAC4, HDAC2, INPP5F, HDAC9, KLF4, HDAC7
PMC2998292 F2: CYP2C9, CYP2B6, CYP2D6, CYP3A4, CYP2C19
PMC2998559 F1: LYN, SYK, GAB2, BTK, GRB2, LAT, MALT1
PMC3000288 F1: AR, ABCC2, PC, SI, PCX, PDGFB, ABCC1
PMC3001129 F2: MYD88, NLRX1, NLRP12, IRAK1, NOD1, NOD2
PMC3001303 F1: IRS1, RHEB, MLST8, PTEN, TSC2, RICTOR, MTOR
PMC3001953 F2: DUSP6, DUSP4, DUSP1, CCND1, GRB2, MTOR, DUSP8
PMC3003336 F4: FLCN, BAD, PTEN, TSC2, TSC1, FNIP2, FNIP1
PMC6390333 F1: STS, TH, DDC, SMO, ADO, COMT, CS
PMC3004666 F1: AR, EGF, BAD, PTEN, BRAF, MTOR, IGF1R
PMC3004747 F1: TGFB1, EGF, FUT8, POFUT1, LRP1, POFUT2
PMC3004842 F2: EDA, MAL, MET, CIT, TYR, CS
PMC3005738 F1: SULT1A1, CYP2C9, CYP2B6, CYP2D6, CYP3A4, CYP2C19
PMC3006043 F3: PIK3CA, PTEN, BRAF, KRAS, GRB2, EGFR
PMC3011892 F5: MALL, PCNA, CDK7, ORC2, E2F1, CDK2
PMC313952 F6: EGF, GRB2, CBL, EGFR, SOS1
PMC3013016 F8: RHEB, TSC2, TSC1, EIF4E, MTOR
PMC3013041 F5: TF, JUND, GSK3B, ELF4, TRF, JUNB, ELK4
PMC7535138 F2: SOCS3, IRS1, STAT3, IL6R, LEPR
PMC4935448 F4: GALNT7, ABCB11, ABCA1, TRAF6, IRAK1, BCL2, CDC25A, PDCD4
PMC3017081 F3: IL5, IL4, IL7, IL6, IL3, IL2
PMC3017908 F6: SHH, HHIP, SUFU, PTEN, ARRB2, GRB2
PMC3018616 F1: SMAD3, SMAD2, SMAD5, SMAD4, SMAD1, PLG, SMAD7, SMAD6
PMC3019079 F1: MTRR, CBS, RFC1, MTHFR, MTR
PMC3020075 F1: APC, SUFU, LRP6, LRP5, GRB2, GPC5
PMC3021128 F7: MCM4, MCM5, MCM6, MCM7, MCM2, MCM3
PMC3023199 F3: TRO, ALDH2, PCCA, EHHADH, BCAT2
PMC6079259 F2: RAD51, EXO1, MRE11, ATM, RAD50
PMC5955117 F1: TIGAR, SCO2, HP, MET, TSC2, PHGDH, FAH, MDM2
PMC7016858 F1: CD63, CD82, CD9, CD81, AGO2
PMC3024260 F1: CRP, C4B, PC, PCX, MASP2, C4A, C2
PMC3025359 F1: MYD88, SRC, CD4, APC, SYK, CARD9, TRAF6, IRAK4

Collection: PFOCR Pathways 2023
